Organism: Mus musculus
Source: Mouse Genome Informatics, Mammalian Phenotype annotations of single-gene genotypes

Genes whose perturbation gives this phenotype (13):
- Pth (parathyroid hormone): Pth<tm1Dgo>/Pth<tm1Dgo> PMID:11994406
- Sfrp2 (secreted frizzled-related protein 2): Sfrp2<tm1.1Brle>/Sfrp2<tm1.1Brle> PMID:18446812
- Tmem53 (transmembrane protein 53): Tmem53<em1Ikeg>/Tmem53<em1Ikeg> PMID:33824347
- Tbx15 (T-box 15): Tbx15<tm1Akis>/Tbx15<tm1Akis> PMID:15652702
- Hoxd12 (homeobox D12): Hoxd12<m1Hsj>/Hoxd12<m1Hsj> PMID:19108020
- Gdf5 (growth differentiation factor 5): Gdf5<bp-3J>/Gdf5<bp-3J> PMID:8145850; Gdf5<bp-J>/Gdf5<bp-J> PMID:10631182; Gdf5<bp-4J>/Gdf5<bp-4J>
- Gas1 (growth arrest specific 1): Gas1<tm1Fan>/Gas1<tm1Fan> PMID:12399319
- Acvr1 (activin A receptor, type 1): Acvr1<tm1Emsh>/Acvr1<+> PMID:22508565
- Hoxd13 (homeobox D13): Hoxd13<tm1Ddu>/Hoxd13<tm1Ddu> PMID:8106170; Hoxd13<spdh>/Hoxd13<spdh> PMID:9580668
- dmpy (dumpy): dmpy/dmpy PMID:7328306
- Bmpr1b (bone morphogenetic protein receptor, type 1B): Bmpr1b<tm1Kml>/Bmpr1b<tm1Kml> PMID:10631182
- Rspo2 (R-spondin 2): Rspo2<tm1Nuv>/Rspo2<tm1Nuv> PMID:17904116
- Tal (talipes): Tal/Tal<+>; Tal/Tal

Phenotype: short metatarsal bones
reduced length of the five bones of the hindpaws that articulate proximally with the cuneiform and cuboid bones of the tarsus and distally with the phalanges
Identifier: MP:0004635
Synonyms: reduced length of metatarsal bones
Parent terms: is a abnormal metatarsal bone morphology; is a decreased length of long bones
